Organism: Homo sapiens
Source: miEAA, GO Annotations indirect mature

microRNAs (14):
- hsa-miR-431-5p
- hsa-miR-500a-3p
- hsa-miR-1208
- hsa-miR-6760-3p
- hsa-miR-5580-3p
- hsa-miR-34c-3p
- hsa-miR-93-3p
- hsa-miR-125a-3p
- hsa-miR-128-3p
- hsa-miR-584-5p
- hsa-miR-3924
- hsa-let-7g-3p
- hsa-miR-106b-5p
- hsa-let-7a-2-3p

microRNA set: cellular response to L-glutamate (GO:1905232)
